# Abnormal Sperm Connecting Piece Morphology MP:0009830

Organism: Mus musculus
Source: Enrichr library MGI Mammalian Phenotype Level 4 2024
Set type: genes associated with a phenotype
Resource: http://www.informatics.jax.org/

Genes (15):
- Tent5c (terminal nucleotidyltransferase 5C)
- Ttc21a (tetratricopeptide repeat domain 21A)
- Neurl1a (neuralized E3 ubiquitin protein ligase 1A)
- Spata6 (spermatogenesis associated 6)
- Dnah2 (dynein, axonemal, heavy chain 2)
- Pfn4 (profilin family, member 4)
- Septin12 (septin 12)
- Cfap65 (cilia and flagella associated protein 65)
- Fyn (Fyn proto-oncogene, Src family tyrosine kinase)
- Sypl1 (synaptophysin like 1)
- Ccdc42 (coiled-coil domain containing 42)
- Actl7b (actin-like 7b)
- Pmfbp1 (polyamine modulated factor 1 binding protein 1)
- Spag4 (sperm associated antigen 4)
- Cep78 (centrosomal protein 78)
